Organism: Homo sapiens
Source: Gene Ontology annotations
Aspect: biological process
Evidence codes: IDA direct assay; IMP mutant phenotype

Genes annotated directly (7):
- RIGI (RNA sensor RIG-I): involved in, IMP PMID:21957149
- IFIH1 (interferon induced with helicase C domain 1): involved in, IMP PMID:21957149
- TAF9 (TATA-box binding protein associated factor 9): involved in, IMP PMID:15489227
- LRRC70 (leucine rich repeat containing 70): involved in, IMP PMID:12767927
- DHX9 (DExH-box helicase 9): involved in, IMP PMID:21957149
- WNT5A (Wnt family member 5A): involved in, IDA PMID:19399181
- MAVS (mitochondrial antiviral signaling protein): involved in, IMP PMID:21957149

Further genes annotated to more specific terms (58):
- TRIM6 (tripartite motif containing 6)
- NRDC (nardilysin convertase)
- MMP12 (matrix metallopeptidase 12)
- ADAM10 (ADAM metallopeptidase domain 10)
- HIF1A (hypoxia inducible factor 1 subunit alpha)
- TREM2 (triggering receptor expressed on myeloid cells 2)
- CSF1 (colony stimulating factor 1)
- TLR2 (toll like receptor 2)
- TBK1 (TANK binding kinase 1)
- EZR (ezrin)
- TRIM44 (TRIM family member 44)
- IKBKE (inhibitor of nuclear factor kappa B kinase subunit epsilon)
- CD74 (CD74 molecule)
- TRAF2 (TNF receptor associated factor 2)
- TRIM56 (tripartite motif containing 56)
- TXK (TXK tyrosine kinase)
- C1QTNF4 (C1q and TNF related 4)
- CD300LF (CD300 molecule like family member f)
- PARP14 (poly(ADP-ribose) polymerase family member 14)
- AGPAT1 (1-acylglycerol-3-phosphate O-acyltransferase 1)
- ADAM17 (ADAM metallopeptidase domain 17)
- AGPAT2 (1-acylglycerol-3-phosphate O-acyltransferase 2)
- RBM47 (RNA binding motif protein 47)
- CASP4 (caspase 4)
- IRGM (immunity related GTPase M)
- MIR1246 (microRNA 1246)
- CD40 (CD40 molecule)
- IL7 (interleukin 7)
- PRKN (parkin RBR E3 ubiquitin protein ligase)
- TRIM41 (tripartite motif containing 41)
- HSPA1A (heat shock protein family A (Hsp70) member 1A)
- LAPTM5 (lysosomal protein transmembrane 5)
- TICAM2 (TIR domain containing adaptor molecule 2)
- EDN1 (endothelin 1)
- FADD (Fas associated via death domain)
- CASP1 (caspase 1)
- PARP9 (poly(ADP-ribose) polymerase family member 9)
- RNF185 (ring finger protein 185)
- RNF220 (ring finger protein 220)
- ZBP1 (Z-DNA binding protein 1)
- USP27X (ubiquitin specific peptidase 27 X-linked)
- AXL (AXL receptor tyrosine kinase)
- USP29 (ubiquitin specific peptidase 29)
- TLR4 (toll like receptor 4)
- CDK5R1 (cyclin dependent kinase 5 regulatory subunit 1)
- HSPA1B (heat shock protein family A (Hsp70) member 1B)
- STING1 (stimulator of interferon response cGAMP interactor 1)
- NLRC5 (NLR family CARD domain containing 5)
- RIPK1 (receptor interacting serine/threonine kinase 1)
- TSLP (thymic stromal lymphopoietin)
- GAS6 (growth arrest specific 6)
- NLRP6 (NLR family pyrin domain containing 6)
- CXCR4 (C-X-C motif chemokine receptor 4)
- CPNE1 (copine 1)
- GFI1 (growth factor independent 1 transcriptional repressor)
- MMP8 (matrix metallopeptidase 8)
- UBE2K (ubiquitin conjugating enzyme E2 K)
- TRIM32 (tripartite motif containing 32)

GO term: positive regulation of response to cytokine stimulus
Any process that increases the rate, frequency, or extent of a response to cytokine stimulus.
Identifier: GO:0060760
Parent terms: is a positive regulation of response to stimulus; is a regulation of response to cytokine stimulus
Regulates: positively regulates response to cytokine
Child terms with annotated genes: positive regulation of cytokine-mediated signaling pathway (58); positive regulation of response to type II interferon (4); positive regulation of response to macrophage colony-stimulating factor (2)
